myosin filament assembly
Mus musculus, Gene Ontology annotations

The aggregation, arrangement and bonding together of a filament composed of myosin molecules.

Identifier: GO:0031034
Parent terms: is a myosin filament organization; is a protein-containing complex assembly
Child terms with annotated genes: striated muscle myosin thick filament assembly (3)
Aspect: biological process
Evidence codes: IMP mutant phenotype; ISO sequence orthology

Genes annotated directly (2):
- Mybpc3 (myosin binding protein C, cardiac): acts upstream of or within, IMP (occurs in heart right ventricle) PMID:17254601; IMP (occurs in cardiac muscle tissue) PMID:17254601
- Rap1gds1 (RAP1, GTP-GDP dissociation stimulator 1): involved in, ISO

Further genes annotated to more specific terms (3):
Myh11, Tcap, Ttn
